Organism: Xenopus tropicalis
Source: Gene Ontology annotations
Aspect: biological process
Evidence codes: IBA biological aspect of ancestor; IEA electronic annotation; ISS sequence or structural similarity

Genes annotated directly (1):
- galc (galactosylceramidase): acts upstream of or within, IEA; ISS | involved in, IBA

GO term: galactosylceramide catabolic process
The chemical reactions and pathways resulting in the breakdown of galactosylceramides, any compound formed by the replacement of the glycosidic hydroxyl group of a cyclic form of galactose by a ceramide group.
Identifier: GO:0006683
Synonyms: galactosylceramide breakdown; galactosylceramide catabolism; galactosylceramide degradation
Parent terms: is a galactosylceramide metabolic process; is a galactolipid catabolic process; is a glycosylceramide catabolic process
